ENZYME INHIBITOR
Homo sapiens, DGIdb

Targets (12):
- ACE (angiotensin I converting enzyme): NCI
- ADCYAP1 (adenylate cyclase activating polypeptide 1): NCI
- BIRC5 (baculoviral IAP repeat containing 5): NCI
- IL6 (interleukin 6): NCI
- ITGB2 (integrin subunit beta 2): NCI
- MTR (5-methyltetrahydrofolate-homocysteine methyltransferase): NCI
- NOS1 (nitric oxide synthase 1): NCI
- SHBG (sex hormone binding globulin): NCI
- SMAD3 (SMAD family member 3): NCI
- SMOX (spermine oxidase): NCI
- TAT (tyrosine aminotransferase): NCI
- UTRN (utrophin): NCI
